WAY-229584
Homo sapiens, Probes & Drugs

Targets (10):
- RORC (RAR related orphan receptor C): biochemical pActivity 4.85
- MAPK1 (mitogen-activated protein kinase 1): biochemical pActivity 4.4
- RAB9A (RAB9A, member RAS oncogene family): biochemical pActivity 6.35
- ALOX15 (arachidonate 15-lipoxygenase): biochemical pActivity 4.6
- SMN1 (survival of motor neuron 1, telomeric): biochemical pActivity 5.45
- PHKA2 (phosphorylase kinase regulatory subunit alpha 2): biochemical pActivity 4.85
- AMPC: biochemical pActivity 4.4
- NPC1 (NPC intracellular cholesterol transporter 1): biochemical pActivity 6.05
- HTT (huntingtin): biochemical pActivity 6.1
- TP53 (tumor protein p53): biochemical pActivity 5.3
